Organism: Homo sapiens
Source: Harmonizome dataset MotifMap Predicted Transcription Factor Targets
Set type: transcription factor
Association: target gene-transcription factor associations predicted using known transcription factor binding site motifs
Measurement: association by computational motif search

Genes (1):
ARPP21

Gene list: HOXB6
homeobox B6. This gene is a member of the Antp homeobox family and encodes a protein with a homeobox DNA-binding domain. It is included in a cluster of homeobox B genes located on chromosome 17. The encoded protein functions as a sequence-specific transcription factor that is involved in development, including that of lung and skin, and has been localized to both the nucleus and cytoplasm. Altered expression of this gene or a change in the subcellular localization of its protein is associated with some cases of acute myeloid leukemia and colorectal cancer. [provided by RefSeq, Jul 2008] (NCBI Entrez Gene Database, 3216)
